Organism: Drosophila melanogaster
Source: Gene Ontology annotations
Aspect: biological process
Evidence codes: IMP mutant phenotype

Genes annotated directly (1):
- spag (spaghetti): involved in, IMP PMID:25951229

GO term: negative regulation of motor neuron apoptotic process
Any process that stops, prevents or reduces the frequency, rate or extent of motor neuron apoptotic process.
Identifier: GO:2000672
Synonyms: negative regulation of motoneuron apoptosis
Parent terms: is a negative regulation of neuron apoptotic process; is a regulation of motor neuron apoptotic process
Regulates: negatively regulates motor neuron apoptotic process
